general transcription initiation factor binding
Homo sapiens, Gene Ontology annotations

Binding to a general transcription initiation factor, a protein that contributes to transcription start site selection and transcription initiation.

Identifier: GO:0140296
Parent terms: is a transcription factor binding
Child terms with annotated genes: RNA polymerase III general transcription initiation factor binding (2); RNA polymerase II general transcription initiation factor binding (24); RNA polymerase I general transcription initiation factor binding (1); TBP-class protein binding (26)
Aspect: molecular function
Evidence codes: IDA direct assay; IEA electronic annotation; IPI physical interaction

Genes annotated directly (12):
- ATF4 (activating transcription factor 4): enables, IEA
- BCL10 (BCL10 immune signaling adaptor): enables, IPI with GTF2B PMID:15207693
- FOXF2 (forkhead box F2): enables, IPI with TBP PMID:9722567
- HSF1 (heat shock transcription factor 1): enables, IPI with TBP PMID:11005381; IPI with TAF7 PMID:11005381
- IGHMBP2 (immunoglobulin mu DNA binding protein 2): enables, IPI with GTF3C1 PMID:19299493
- JUN (Jun proto-oncogene, AP-1 transcription factor subunit): enables, IPI with TBP PMID:12676957; IPI with TAF7 PMID:12676957
- MED1 (mediator complex subunit 1): enables, IEA
- PSMC5 (proteasome 26S subunit, ATPase 5): enables, IPI with ERCC3 PMID:9173976
- RELA (RELA proto-oncogene, NF-kB subunit): enables, IPI with TAF4B PMID:10849440
- THAP7 (THAP domain containing 7): enables, IDA PMID:15561719
- THRA (thyroid hormone receptor alpha): enables, IPI with GTF2B PMID:8524305
- TP53 (tumor protein p53): enables, IPI with TAF1 PMID:15053879

Further genes annotated to more specific terms (41):
AHR, AR, BRF1, BRF2, BTAF1, CAND1, CAND2, CTDP1, DR1, DRAP1, EDF1, ERCC1, ERCC4, ESR1, FBL, GTF2A1, GTF2A2, GTF2B, GTF2E2, GTF2F1, HHEX, HNRNPU, MTOR, NOP58, NR3C1,
NR3C2, POLR1E, RUVBL1, RUVBL2, TAF1, TAF11, TAF12, TAF13, TAF1B, TAF1L, TAF7, TBP, TCF4, YEATS2, ZBTB43, ZNHIT6
